Relations of Homo sapiens TP53TG3F in curated interaction databases, through Pathway Commons

TP53TG3F interacts with LRRK2 (IntAct) [PMID 24947832].